Organism: Macaca mulatta
Source: Gene Ontology annotations
Aspect: cellular component
Evidence codes: IBA biological aspect of ancestor; IEA electronic annotation

Genes annotated directly (2):
- KAT7 (lysine acetyltransferase 7): part of, IBA; IEA
- BRD1 (bromodomain containing 1): part of, IEA

GO term: histone H3-K14 acetyltransferase complex
A protein complex that can catalyze the acetylation of lysine at position 14 in histone H3.
Identifier: GO:0036409
Synonyms: H3-K14 histone acetyltransferase complex; histone acetyltransferase complex (H3-K14 specific); histone H3 Lys 14 (H3K14) acetyltransferase complex; histone H3K14 acetyltransferase complex
Parent terms: is a H3 histone acetyltransferase complex; is a nuclear protein-containing complex
